Organism: Sus scrofa
Source: Gene Ontology annotations
Aspect: biological process
Evidence codes: IBA biological aspect of ancestor; IEA electronic annotation

Genes annotated directly (3):
- CSF2 (colony stimulating factor 2): involved in, IEA
- CSF2RB (colony stimulating factor 2 receptor subunit beta): involved in, IBA; IEA
- JAK2 (Janus kinase 2): involved in, IEA

Further genes annotated to more specific terms (71):
- CCR2 (C-C motif chemokine receptor 2)
- TRAF6 (TNF receptor associated factor 6)
- IL6ST (interleukin 6 cytokine family signal transducer)
- SHH (sonic hedgehog signaling molecule)
- CLCF1 (cardiotrophin like cytokine factor 1)
- PTPN22 (protein tyrosine phosphatase non-receptor type 22)
- IL15 (interleukin 15)
- IL1B (interleukin 1 beta)
- LOC110258578
- CSF1 (colony stimulating factor 1)
- CD320 (CD320 molecule)
- HAVCR2 (hepatitis A virus cellular receptor 2)
- LOC110255300
- GPR183 (G protein-coupled receptor 183)
- CD81 (CD81 molecule)
- TNFRSF13C (TNF receptor superfamily member 13C)
- TLR9 (toll like receptor 9)
- TNFSF9 (TNF superfamily member 9)
- VCAM1 (vascular cell adhesion molecule 1)
- ICOSLG (inducible T cell costimulator ligand)
- CCDC88B (coiled-coil and HOOK domain protein 88B)
- CD24
- NMBR (neuromedin B receptor)
- IGF2 (insulin like growth factor 2)
- CD38 (CD38 molecule)
- OCSTAMP (osteoclast stimulatory transmembrane protein)
- STAT5B (signal transducer and activator of transcription 5B)
- IL23A (interleukin 23 subunit alpha)
- TMIGD2 (transmembrane and immunoglobulin domain containing 2)
- SLAMF1 (signaling lymphocytic activation molecule family member 1)
- NFATC2 (nuclear factor of activated T cells 2)
- CD74 (CD74 molecule)
- IL12B (interleukin 12B)
- STAT5A (signal transducer and activator of transcription 5A)
- TFRC (transferrin receptor)
- CD276 (CD276 molecule)
- SLA-DMB (swine leukocyte antigen complex, class II, DM beta)
- IL1A (interleukin 1 alpha)
- TYK2 (tyrosine kinase 2)
- HHLA2 (HHLA2 member of B7 family)
- IL2RA (interleukin 2 receptor subunit alpha)
- ZP4 (zona pellucida glycoprotein 4)
- CD1D (CD1d molecule)
- LOC100158069 (Fc receptor-like protein 3)
- IGFBP2 (insulin like growth factor binding protein 2)
- ZP3 (zona pellucida glycoprotein 3)
- MEF2C (myocyte enhancer factor 2C)
- IL21 (interleukin 21)
- KDSR (3-ketodihydrosphingosine reductase)
- EPHB2 (EPH receptor B2)
- AGER (advanced glycosylation end-product specific receptor)
- IL12A (interleukin 12A)
- IL18 (interleukin 18)
- IRS2 (insulin receptor substrate 2)
- SASH3 (SAM and SH3 domain containing 3)
- MIF (macrophage migration inhibitory factor)
- XCL1 (chemokine (C motif) ligand 1)
- CD6 (CD6 molecule)
- AIF1 (allograft inflammatory factor 1)
- ANXA1 (annexin A1)
- NMB (neuromedin B)
- TNFSF13 (TNF superfamily member 13)
- CD40LG (CD40 ligand)
- CD28 (CD28 molecule)
- LEP (leptin)
- RASAL3 (RAS protein activator like 3)
- FGF10 (fibroblast growth factor 10)
- PTPRC (protein tyrosine phosphatase receptor type C)
- IL6 (interleukin 6)
- CD3E (CD3 epsilon subunit of T-cell receptor complex)
- NCK1 (NCK adaptor protein 1)

GO term: positive regulation of leukocyte proliferation
Any process that activates or increases the frequency, rate or extent of leukocyte proliferation.
Identifier: GO:0070665
Synonyms: up regulation of leukocyte proliferation; up-regulation of leukocyte proliferation; upregulation of leukocyte proliferation
Parent terms: is a positive regulation of cell population proliferation; is a regulation of leukocyte proliferation
Regulates: positively regulates leukocyte proliferation
Child terms with annotated genes: positive regulation of mononuclear cell proliferation (69); positive regulation of osteoclast proliferation (3)
